# DV90 LUNG

Organism: Homo sapiens
Source: Enrichr library Cancer Cell Line Encyclopedia
Set type: genes highly expressed in a cancer cell line relative to other lines
Resource: https://portals.broadinstitute.org/ccle/home

Genes (205):
AAA1, ABHD12B, ACTR6, ALOX12P2, ALPG, ALPP, AMT, ANK1, ANKFN1, ANKRD45, ANTKMT, ARHGDIG, ATG9B, AXDND1, BCL6B, BTBD16, CALB1, CASK, CASKIN1, CATSPERZ, CCDC152, CCK, CCL26, CDH16, CEND1,
CES2, CILP2, CLCN1, CLDN18, CLDN23, CLEC2L, CNBD1, COL5A3, CPED1, CRACR2B, CTAG2, CTSE, CYP2C9, CYP4X1, CYSRT1, DACH2, DCAF4L2, DDX53, DHRS2, DQX1, EFNA3, ELOVL3, EMX1, ENTPD2, ESAM,
ESRRB, FABP4, FABP6, FAM182B, FER, FHAD1, FMOD, FOXD2, FOXH1, FOXRED2, FSCN2, FSTL5, GAGE1, GATA4, GATA5, GBP5, GCNT3, GIPC2, GLS2, GPRIN3, GPT, GSC2, GSKIP, GSTM4, HBE1,
HES2, HES5, HMGCS2, HNF1A, HOXA13, HOXB8, HSD17B1, HSD17B2, HYAL1, IGFL2, IL1RAPL1, ILDR2, KCNJ12, KCNK15, KIFC2, KLHL17, KLHL35, KRTAP4-3, LAG3, LDHD, LINC00474, LINC02905, LIPC, LOC100289255, LOC100505727,
LOC100505760, LOC100505875, LOC100506107, LOC100506373, LOC100506480, LOC100506816, LOC100652856, LOC100653010, LOC116437, LOC151121, LOC200772, LOC339975, LOC692247, LOC727924, LOC731789, LOC90499, LRATD1, LRFN5, LRRC73, LRRTM1, MACROD2, MAEL, MAGEB18, MAGEC1, MAT1A,
MMP16, MROH2A, MROH2B, MUC2, MUC3A, MUC6, MUCL3, MYH6, MYLK4, NKPD1, NLRP6, NOS1AP, NOXO1, NPB, OR4N4, OR51B2, OR51B4, OR51B6, OTX1, PCDHB3, PDE8B, PF4, PF4V1, PGGHG, PHF2P1,
PI3, PLA2G2A, PLA2G3, PPDPFL, PPP1R1B, PSCA, RASL11A, RBP4, REDIC1, REG4, RGS14, RMDN2, RTN4RL2, RYR2, SAP25, SEMA3G, SEMG1, SEMG2, SERPINA6, SIM2, SLC13A4, SLC34A3, SLC44A4, SLITRK2, SMIM2-AS1,
SOD3, SPINK13, SPINK4, SPINK5, SPINK6, SPINK7, SPMIP6, SPTBN5, STK31, STK32C, STYXL2, SULT1C2, TBC1D21, TBX5, TCAM1P, TEKT2, TELO2, TFB2M, TMEM204, TMEM270, TMEM52, TMEM88, TMPRSS15, TNFRSF10C, TRABD2A,
TRPC4, VSIG1, VWA5B1, WNT10B, ZNF556
